Gene list: GOBP_POSITIVE_REGULATION_OF_PROTEIN_K63_LINKED_UBIQUITINATION
Species: Homo sapiens
Database: MSigDB 2026.2.Hs, GO biological process
Description: positive regulation of protein K63-linked ubiquitination
Exact source: GO:1902523

Members (10):
- BIRC2 (baculoviral IAP repeat containing 2)
- CUL3 (cullin 3)
- DDX3X (DEAD-box helicase 3 X-linked)
- KCTD10 (potassium channel tetramerization domain containing 10)
- NOD2 (nucleotide binding oligomerization domain containing 2)
- PTPN22 (protein tyrosine phosphatase non-receptor type 22)
- RIPK2 (receptor interacting serine/threonine kinase 2)
- UBE2N (ubiquitin conjugating enzyme E2 N)
- UBE2V1 (ubiquitin conjugating enzyme E2 V1)
- UBE2V2 (ubiquitin conjugating enzyme E2 V2)
